Organism: Homo sapiens
Source: Enrichr library Rummagene transcription factors
Set type: gene sets mined from supplementary tables of open-access papers
Resource: https://rummagene.com/

Genes (31):
- TRIM36 (tripartite motif containing 36)
- PLA2G2A (phospholipase A2 group IIA)
- FAM3D (FAM3 metabolism regulating signaling molecule D)
- ASRGL1 (asparaginase and isoaspartyl peptidase 1)
- TRPM4 (transient receptor potential cation channel subfamily M member 4)
- MUC4 (mucin 4, cell surface associated)
- SQOR (sulfide quinone oxidoreductase)
- HSD3B7 (hydroxy-delta-5-steroid dehydrogenase, 3 beta- and steroid delta-isomerase 7)
- P2RY1 (purinergic receptor P2Y1)
- NR3C2 (nuclear receptor subfamily 3 group C member 2)
- SLC27A2 (solute carrier family 27 member 2)
- NXPE4 (neurexophilin and PC-esterase domain family member 4)
- STYK1 (STY kinase 1)
- MAOA (monoamine oxidase A)
- ALDH1A1 (aldehyde dehydrogenase 1 family member A1)
- PARM1 (prostate androgen-regulated mucin-like protein 1)
- RHBDL2 (rhomboid like 2)
- MRAP2 (melanocortin 2 receptor accessory protein 2)
- TNNT1 (troponin T1, slow skeletal type)
- PLA2G10 (phospholipase A2 group X)
- SCG5 (secretogranin V)
- ARFGEF3 (ARFGEF family member 3)
- ECI2 (enoyl-CoA delta isomerase 2)
- MUC1 (mucin 1, cell surface associated)
- APOBR (apolipoprotein B receptor)
- PPIL2 (peptidylprolyl isomerase like 2)
- NXPE2 (neurexophilin and PC-esterase domain family member 2)
- PPARGC1A (PPARG coactivator 1 alpha)
- SYTL2 (synaptotagmin like 2)
- ITM2C (integral membrane protein 2C)
- CACNA2D3 (calcium voltage-gated channel auxiliary subunit alpha2delta 3)

Gene list: PMC3571914-1471-2407-12-260-S3.pdf-18-FOXA2 FOXA2
Study: PMC3571914
